# establishment of animal organ orientation

Organism: Rattus norvegicus
Source: Gene Ontology annotations
Aspect: biological process
Evidence codes: IEP expression pattern; ISO sequence orthology

The process that determines the orientation of an animal organ or tissue with reference to an axis.

Genes annotated directly (2):
- Irx4 (iroquois homeobox 4): involved in, IEP PMID:10882515
- Wnt8a (Wnt family member 8A): acts upstream of or within, ISO

Identifier: GO:0048561
Parent terms: is a establishment of anatomical structure orientation; part of animal organ morphogenesis
